ether metabolic process
Homo sapiens, Harmonizome dataset GO Biological Process Annotations

The chemical reactions and pathways involving organic ethers, any anhydride of the general formula R1-O-R2, formed between two identical or nonidentical organic hydroxy compounds. (Gene Ontology, GO_0018904)

Link: http://amigo.geneontology.org/amigo/term/GO:0018904
Set type: biological process
Association: gene-biological process associations from curated gene annotations
Measurement: association by literature curation

Genes (13):
- TMEM86B (transmembrane protein 86B)
- GNPAT (glyceronephosphate O-acyltransferase)
- FAR2 (fatty acyl-CoA reductase 2)
- TXNDC8 (thioredoxin domain containing 8)
- AGPS (alkylglycerone phosphate synthase)
- TXNL1 (thioredoxin like 1)
- FAR1 (fatty acyl-CoA reductase 1)
- PEX7 (peroxisomal biogenesis factor 7)
- TXN2 (thioredoxin 2)
- AGMO (alkylglycerol monooxygenase)
- CYP2W1 (cytochrome P450 family 2 subfamily W member 1)
- TXN (thioredoxin)
- TXNDC2 (thioredoxin domain containing 2)
